Organism: Homo sapiens
Source: Probes & Drugs

Targets (4):
- SCN9A (sodium voltage-gated channel alpha subunit 9): biochemical pActivity 7.23
- CYP2D6 (cytochrome P450 family 2 subfamily D member 6 (gene/pseudogene)): biochemical pActivity 4.32
- CYP3A4 (cytochrome P450 family 3 subfamily A member 4): biochemical pActivity 4.75
- CYP2C9 (cytochrome P450 family 2 subfamily C member 9): biochemical pActivity 4.8

Compound: PD189209
